microRNA set: AC010084.1
Species: Homo sapiens
Database: miEAA, NPInter mature

microRNAs (1):
hsa-miR-106a-3p
